Organism: Schizosaccharomyces pombe
Source: PomBase single-locus phenotype annotations

Genes whose perturbation gives this phenotype (1):
- sle1 (protein sle1): sle1delta1-296 (partial_amino_acid_deletion, Not assayed or wild type, microscopy) PMID:22869600; sle1(297-615)glu-rich (partial_amino_acid_deletion, Not assayed or wild type, microscopy) PMID:22869600

Phenotype: abolished protein localization to eisosome filament
A cell phenotype observed in the vegetative growth phase of the life cycle in which the localization of a protein to the eisosome filament is abolished.
Identifier: FYPO:0001775
Synonyms: abolished protein localisation to eisosome filament; abolished protein localization to eisosome filament during vegetative growth; abolished protein localization to linear eisosome; protein localization to eisosome filament abolished
Parent terms: is a abnormal protein localization to eisosome filament
